# Elevated expression in heart muscle (tissue (protein)) (part 2 of 2)

Organism: Homo sapiens
Source: Human Protein Atlas

Genes, continued:
- MRPS28: (tissue enhanced, 28952362.4 Intensity)
- MRPS31: (tissue enhanced, 8055885.2 Intensity)
- MRPS34: (tissue enhanced, 128005341.9 Intensity)
- MRPS7: (tissue enhanced, 9026250.9 Intensity)
- MSRB2: (tissue enriched, 177819979.5 Intensity)
- MT-ATP6: (tissue enhanced, 16973210.9 Intensity)
- MT-CO2: (tissue enhanced, 1075797302.7 Intensity)
- MT-CYB: (tissue enhanced, 6047731.4 Intensity)
- MT-ND1: (group enriched, 2295634.8 Intensity)
- MT-ND5: (group enriched, 5272461.2 Intensity)
- MTFR1L: (tissue enhanced, 14090432.5 Intensity)
- MTHFD2L: (tissue enriched, 693979.1 Intensity)
- MTR (5-methyltetrahydrofolate-homocysteine methyltransferase): (group enriched, 34379667.1 Intensity)
- MTRFR: (tissue enriched, 2120414.8 Intensity)
- MTUS1 (microtubule associated scaffold protein 1): (group enriched, 694800.9 Intensity)
- MTUS2: (tissue enriched, 43019485.5 Intensity)
- MTX2: (tissue enhanced, 40917260.4 Intensity)
- MUL1: (tissue enriched, 1717399.4 Intensity)
- MYBPC3: (group enriched, 1940918815.6 Intensity)
- MYH4: (group enriched, 116199953.7 Intensity)
- MYH7: (group enriched, 15968423243.8 Intensity)
- MYH8: (group enriched, 10565502.4 Intensity)
- MYL2: (group enriched, 14020301851.1 Intensity)
- MYL3: (group enriched, 10156936828.5 Intensity)
- MYL4: (tissue enriched, 681865486.1 Intensity)
- MYL7: (tissue enriched, 66498116.2 Intensity)
- MYLK3: (tissue enriched, 71242191.3 Intensity)
- MYO18B: (group enriched, 1168480.9 Intensity)
- MYOM1: (group enriched, 458525212.4 Intensity)
- MYOM2: (group enriched, 755954697.7 Intensity)
- MYOM3: (group enriched, 205988592.4 Intensity)
- MYOZ2: (group enriched, 908157409.9 Intensity)
- MYPN: (group enriched, 53491498.1 Intensity)
- NAV1 (neuron navigator 1): (group enriched, 3704693.7 Intensity)
- NBPF12: (tissue enriched, 10389941.3 Intensity)
- NCOA6: (group enriched, 2203529.4 Intensity)
- NDRG4: (group enriched, 15399668.7 Intensity)
- NDUFA1: (tissue enhanced, 36285795.1 Intensity)
- NDUFA10: (tissue enhanced, 126645771.7 Intensity)
- NDUFA11: (tissue enhanced, 3459717.5 Intensity)
- NDUFA12: (tissue enhanced, 173234264.8 Intensity)
- NDUFA13: (tissue enhanced, 580837832.7 Intensity)
- NDUFA2: (group enriched, 624974004.5 Intensity)
- NDUFA3: (tissue enhanced, 8045223.5 Intensity)
- NDUFA5: (tissue enriched, 385912727.6 Intensity)
- NDUFA6: (tissue enriched, 154958011.5 Intensity)
- NDUFA7: (tissue enhanced, 127268030.4 Intensity)
- NDUFA8: (tissue enriched, 1309303153.0 Intensity)
- NDUFA9: (tissue enhanced, 149353825.9 Intensity)
- NDUFAB1: (tissue enriched, 247621006.2 Intensity)
- NDUFAF3: (group enriched, 94878791.9 Intensity)
- NDUFAF4: (tissue enhanced, 34154872.1 Intensity)
- NDUFAF5: (group enriched, 6066326.0 Intensity)
- NDUFAF6: (tissue enriched, 2874308.3 Intensity)
- NDUFB1: (tissue enriched, 135350465.1 Intensity)
- NDUFB10 (NADH:ubiquinone oxidoreductase subunit B10): (tissue enhanced, 252772621.9 Intensity)
- NDUFB11: (tissue enriched, 188686782.5 Intensity)
- NDUFB2: (group enriched, 154917835.1 Intensity)
- NDUFB3: (tissue enhanced, 38109657.4 Intensity)
- NDUFB4: (group enriched, 90757949.2 Intensity)
- NDUFB5: (tissue enhanced, 125249411.4 Intensity)
- NDUFB6: (group enriched, 42859642.6 Intensity)
- NDUFB7: (group enriched, 40006899.5 Intensity)
- NDUFB8: (group enriched, 124856697.8 Intensity)
- NDUFB9 (NADH:ubiquinone oxidoreductase subunit B9): (tissue enhanced, 185003604.5 Intensity)
- NDUFC1: (tissue enriched, 796067.9 Intensity)
- NDUFC2: (tissue enhanced, 73732752.9 Intensity)
- NDUFS1: (group enriched, 1077151995.1 Intensity)
- NDUFS2: (group enriched, 380617559.4 Intensity)
- NDUFS3: (tissue enriched, 584848717.4 Intensity)
- NDUFS4: (tissue enriched, 284661943.8 Intensity)
- NDUFS5: (tissue enhanced, 24996546.7 Intensity)
- NDUFS6: (tissue enriched, 420214446.4 Intensity)
- NDUFS8: (tissue enhanced, 155441226.6 Intensity)
- NDUFV1: (tissue enhanced, 570650268.6 Intensity)
- NDUFV2: (group enriched, 850640002.2 Intensity)
- NDUFV3: (tissue enriched, 358706607.0 Intensity)
- NEBL: (tissue enhanced, 162468461.1 Intensity)
- NES (nestin): (tissue enhanced, 299616851.6 Intensity)
- NFKBID: (tissue enriched, 49413.9 Intensity)
- NFS1: (group enriched, 49650870.5 Intensity)
- NFU1: (tissue enriched, 97596155.9 Intensity)
- NGRN: (group enriched, 452994.2 Intensity)
- NHSL1: (tissue enhanced, 28458.9 Intensity)
- NID2: (tissue enhanced, 1054053170.6 Intensity)
- NIPSNAP2: (tissue enhanced, 191851586.9 Intensity)
- NIPSNAP3B: (group enriched, 17459873.6 Intensity)
- NLRX1: (tissue enriched, 65528181.8 Intensity)
- NMD3: (group enriched, 2328537.5 Intensity)
- NME8: (tissue enriched, 1031462.3 Intensity)
- NNT: (tissue enhanced, 893203680.5 Intensity)
- NOA1: (tissue enhanced, 28459.4 Intensity)
- NOAZFP: (tissue enhanced, 767627.6 Intensity)
- NOL3: (group enriched, 66742454.6 Intensity)
- NPY: (tissue enhanced, 21493873.1 Intensity)
- NRAP: (group enriched, 34773303.9 Intensity)
- NRP1: (group enriched, 3475461.4 Intensity)
- NTAQ1: (tissue enhanced, 2154387.5 Intensity)
- NUBPL (NUBP iron-sulfur cluster assembly factor, mitochondrial): (tissue enhanced, 8975435.4 Intensity)
- NUDT12: (group enriched, 20924715.0 Intensity)
- NUDT17: (tissue enriched, 2967396.8 Intensity)
- NUDT6: (group enriched, 8542683.9 Intensity)
- NUDT8: (tissue enhanced, 708399.3 Intensity)
- NUP50: (tissue enhanced, 19005272.4 Intensity)
- NXT1 (nuclear transport factor 2 like export factor 1): (group enriched, 563038.1 Intensity)
- ODR4: (group enriched, 30095066.7 Intensity)
- OGDH: (tissue enhanced, 707934515.3 Intensity)
- OMA1: (group enriched, 15894594.9 Intensity)
- OPRPN: (tissue enriched, 21378.8 Intensity)
- OSTM1: (tissue enriched, 8484525.1 Intensity)
- OXCT1: (group enriched, 230845361.9 Intensity)
- PACSIN1: (group enriched, 390171689.2 Intensity)
- PACSIN3: (group enriched, 69858944.8 Intensity)
- PAIP2B: (tissue enhanced, 4054508.2 Intensity)
- PALMD: (tissue enriched, 76980112.3 Intensity)
- PAM16: (group enriched, 5677554.3 Intensity)
- PCBD2: (group enriched, 208611823.5 Intensity)
- PCNX1: (tissue enriched, 2744037.0 Intensity)
- PCP2: (tissue enriched, 375948.2 Intensity)
- PDCD5: (tissue enhanced, 186322921.0 Intensity)
- PDE1C: (tissue enhanced, 33458563.8 Intensity)
- PDE3A: (tissue enhanced, 5665768.9 Intensity)
- PDE4DIP: (group enriched, 4261324.5 Intensity)
- PDE5A (phosphodiesterase 5A): (tissue enhanced, 21160136.0 Intensity)
- PDHA1 (pyruvate dehydrogenase E1 subunit alpha 1): (group enriched, 817577068.5 Intensity)
- PDHB (pyruvate dehydrogenase E1 subunit beta): (tissue enhanced, 1498256986.8 Intensity)
- PDHX: (group enriched, 145812561.9 Intensity)
- PDK1 (pyruvate dehydrogenase kinase 1): (tissue enhanced, 14642536.8 Intensity)
- PDK2: (tissue enhanced, 24613693.2 Intensity)
- PDLIM1 (PDZ and LIM domain 1): (tissue enhanced, 580837214.0 Intensity)
- PEDS1: (tissue enriched, 71316.8 Intensity)
- PERM1: (group enriched, 25501043.5 Intensity)
- PET100: (group enriched, 1412903.2 Intensity)
- PEX7: (tissue enriched, 21739.4 Intensity)
- PFKM (phosphofructokinase, muscle): (group enriched, 372078171.3 Intensity)
- PGAM2: (group enriched, 993434664.7 Intensity)
- PGP: (tissue enhanced, 23659919.4 Intensity)
- PHKG1: (group enriched, 1816642.1 Intensity)
- PHPT1: (tissue enhanced, 440190461.3 Intensity)
- PISD: (group enriched, 2490827.6 Intensity)
- PKIA: (group enriched, 30526420.1 Intensity)
- PKIG: (tissue enhanced, 13780139.4 Intensity)
- PKP2: (group enriched, 117840288.6 Intensity)
- PLAAT3: (group enriched, 4111564.7 Intensity)
- PLCXD3 (phosphatidylinositol specific phospholipase C X domain containing 3): (group enriched, 5972357.3 Intensity)
- PLGRKT: (group enriched, 142257797.8 Intensity)
- PLN: (group enriched, 44104650.3 Intensity)
- PLPP7: (tissue enriched, 152823.6 Intensity)
- PLXDC1: (group enriched, 1874590.4 Intensity)
- PMPCA: (tissue enhanced, 83887185.3 Intensity)
- POPDC1: (tissue enriched, 7699249.8 Intensity)
- POPDC2: (tissue enriched, 5091364.7 Intensity)
- PPIF: (tissue enhanced, 92598584.6 Intensity)
- PPM1K: (tissue enhanced, 3526484.6 Intensity)
- PPP1R12B: (tissue enhanced, 235315522.8 Intensity)
- PPP1R13L: (tissue enhanced, 28595092.7 Intensity)
- PPP1R14C: (tissue enhanced, 7502858.3 Intensity)
- PPP1R15A: (tissue enriched, 940205.4 Intensity)
- PPP1R1C: (tissue enriched, 8343415.0 Intensity)
- PPP1R3A: (group enriched, 16935979.1 Intensity)
- PPP1R3G: (tissue enhanced, 1027895.2 Intensity)
- PPP2R2D: (group enriched, 651236.6 Intensity)
- PPP2R3A (protein phosphatase 2 regulatory subunit B''alpha): (group enriched, 548813.5 Intensity)
- PPP4R3B: (group enriched, 2083267.9 Intensity)
- PRDM10: (group enriched, 300332.2 Intensity)
- PRG4: (group enriched, 2560084.9 Intensity)
- PRKAB2: (group enriched, 5127505.2 Intensity)
- PTCD3: (tissue enhanced, 23497071.3 Intensity)
- PTGDS: (tissue enhanced, 193898171.1 Intensity)
- PTGES2 (prostaglandin E synthase 2): (tissue enhanced, 185095566.9 Intensity)
- PTGR2: (tissue enhanced, 69028924.8 Intensity)
- PTP4A3: (group enriched, 135702.9 Intensity)
- PVR: (tissue enhanced, 14418462.1 Intensity)
- PXDNL: (tissue enriched, 11937.7 Intensity)
- RAB9B: (group enriched, 1541381.3 Intensity)
- RABGAP1L: (tissue enhanced, 10284951.5 Intensity)
- RASAL2: (tissue enriched, 24561792.5 Intensity)
- RASIP1 (Ras interacting protein 1): (tissue enhanced, 9785209.5 Intensity)
- RBPMS2: (group enriched, 3138460.1 Intensity)
- RCC1L: (group enriched, 1884036.7 Intensity)
- RCCD1: (tissue enhanced, 1912162.8 Intensity)
- RCHY1: (group enriched, 291495.6 Intensity)
- RDH13: (tissue enhanced, 34069092.7 Intensity)
- RFLNB: (group enriched, 5768754.3 Intensity)
- RILP: (group enriched, 2013072.6 Intensity)
- RMDN1: (tissue enhanced, 61443931.9 Intensity)
- RNF146: (tissue enhanced, 23379.0 Intensity)
- RNF17: (group enriched, 13383967.7 Intensity)
- ROBO4: (tissue enriched, 1803650.9 Intensity)
- RPUSD2 (RNA pseudouridine synthase domain containing 2): (tissue enhanced, 1983225.5 Intensity)
- RSC1A1: (tissue enriched, 175831.2 Intensity)
- RWDD4: (tissue enriched, 4404132.0 Intensity)
- RYR1 (ryanodine receptor 1): (group enriched, 141671774.0 Intensity)
- RYR2: (group enriched, 86687009.3 Intensity)
- S100A1: (tissue enriched, 1173696631.1 Intensity)
- SASH1: (group enriched, 6307928.0 Intensity)
- SCAF1: (tissue enhanced, 13035748.1 Intensity)
- SCLT1: (tissue enriched, 19655.1 Intensity)
- SCN5A: (tissue enriched, 9883.8 Intensity)
- SDCBP: (tissue enhanced, 14458779.8 Intensity)
- SDHA: (tissue enhanced, 475167046.5 Intensity)
- SDHAF1: (group enriched, 328359.5 Intensity)
- SDHAF2 (succinate dehydrogenase complex assembly factor 2): (tissue enriched, 18143018.3 Intensity)
- SDHAF4 (succinate dehydrogenase complex assembly factor 4): (group enriched, 47703625.6 Intensity)
- SDHB: (tissue enhanced, 159170866.9 Intensity)
- SDHD: (tissue enhanced, 1070570.8 Intensity)
- SELENOO: (tissue enhanced, 16764097.5 Intensity)
- SEMA3C: (group enriched, 1171946.2 Intensity)
- SEPSECS (Sep (O-phosphoserine) tRNA:Sec (selenocysteine) tRNA synthase): (tissue enhanced, 9955858.7 Intensity)
- SGCA: (group enriched, 132558332.0 Intensity)
- SGCB: (tissue enhanced, 44001776.6 Intensity)
- SGCD: (group enriched, 58685427.9 Intensity)
- SGCG: (group enriched, 148583601.6 Intensity)
- SGF29: (tissue enhanced, 1239637.4 Intensity)
- SH2D3A: (tissue enriched, 376074.2 Intensity)
- SH3BGR (SH3 domain binding glutamate rich protein): (group enriched, 158958781.2 Intensity)
- SH3BP5L: (group enriched, 409072.0 Intensity)
- SH3RF2: (tissue enriched, 3691996.7 Intensity)
- SHANK2: (group enriched, 13015120.3 Intensity)
- SIPA1L1: (group enriched, 16407101.0 Intensity)
- SIPA1L2 (signal induced proliferation associated 1 like 2): (tissue enriched, 876242.8 Intensity)
- SIRT3: (tissue enhanced, 14902195.7 Intensity)
- SLC12A7: (tissue enhanced, 2809064.8 Intensity)
- SLC25A12: (group enriched, 193325618.5 Intensity)
- SLC25A4: (tissue enhanced, 196305925.8 Intensity)
- SLC27A6 (solute carrier family 27 member 6): (group enriched, 55654750.3 Intensity)
- SLC2A4: (group enriched, 13535399.5 Intensity)
- SLC30A9: (tissue enhanced, 5158099.3 Intensity)
- SLC38A12: (tissue enriched, 37543.8 Intensity)
- SLC4A3: (group enriched, 2968766.2 Intensity)
- SLC9A1: (group enriched, 15972332.2 Intensity)
- SLFN11: (group enriched, 271677.7 Intensity)
- SLMAP: (tissue enhanced, 204222403.4 Intensity)
- SMIM12: (group enriched, 2883981.2 Intensity)
- SMIM26: (tissue enriched, 604644.4 Intensity)
- SMPX: (group enriched, 67150487.0 Intensity)
- SMYD1: (tissue enhanced, 99653071.3 Intensity)
- SMYD2: (group enriched, 2661275.4 Intensity)
- SNTA1: (group enriched, 91415933.0 Intensity)
- SOD2: (tissue enhanced, 1386025073.6 Intensity)
- SORBS2: (tissue enhanced, 352559414.1 Intensity)
- SPAG7: (group enriched, 11500643.1 Intensity)
- SPEF2 (sperm flagellar and cilia associated 2): (group enriched, 673973.6 Intensity)
- SPG7: (tissue enhanced, 8037131.1 Intensity)
- SPHKAP: (tissue enriched, 16346155.5 Intensity)
- SPNS1: (tissue enhanced, 4710251.8 Intensity)
- SRA1: (tissue enhanced, 7297830.8 Intensity)
- SRL: (group enriched, 176754705.4 Intensity)
- SRR: (tissue enhanced, 1528630.5 Intensity)
- SSNA1: (tissue enriched, 13749274.9 Intensity)
- SSPN: (group enriched, 5147316.8 Intensity)
- STARD13: (tissue enhanced, 158536.6 Intensity)
- STK11IP (serine/threonine kinase 11 interacting protein): (tissue enhanced, 20069723.9 Intensity)
- STRN4 (striatin 4): (tissue enhanced, 4532055.6 Intensity)
- STYXL2: (tissue enriched, 3247989.0 Intensity)
- SUCLA2: (tissue enhanced, 144028181.9 Intensity)
- SUCLG1: (tissue enhanced, 269338336.9 Intensity)
- SUOX (sulfite oxidase): (group enriched, 59760404.0 Intensity)
- SYNC: (group enriched, 3220003.7 Intensity)
- SYNPO: (group enriched, 42734771.7 Intensity)
- SYNPO2L: (group enriched, 213543820.0 Intensity)
- SZRD1: (tissue enhanced, 31345993.5 Intensity)
- TAB2: (tissue enhanced, 2852850.8 Intensity)
- TACC2 (transforming acidic coiled-coil containing protein 2): (tissue enhanced, 98585975.8 Intensity)
- TAF7: (tissue enriched, 5508236.2 Intensity)
- TANGO2: (tissue enhanced, 24258839.3 Intensity)
- TBC1D10B: (group enriched, 14515648.9 Intensity)
- TBC1D25: (group enriched, 90732.3 Intensity)
- TBCEL: (tissue enhanced, 3960923.8 Intensity)
- TBX20: (tissue enriched, 1186504.3 Intensity)
- TCAP: (group enriched, 433828817.9 Intensity)
- TCEA3: (group enriched, 1602762.9 Intensity)
- TCEAL8: (tissue enriched, 52622.8 Intensity)
- TCP11L2: (group enriched, 2306994.9 Intensity)
- TDRD15: (group enriched, 17046.4 Intensity)
- TECRL (trans-2,3-enoyl-CoA reductase like): (tissue enriched, 847433.2 Intensity)
- TECTA: (group enriched, 651588.6 Intensity)
- TENM4: (group enriched, 4879022.8 Intensity)
- TGFBR1: (tissue enriched, 1190507.3 Intensity)
- THBS4 (thrombospondin 4): (group enriched, 44024180.0 Intensity)
- THSD4: (group enriched, 16745812.0 Intensity)
- TIMCC: (tissue enhanced, 38616101.1 Intensity)
- TIMM10: (tissue enhanced, 53615313.9 Intensity)
- TIMM13: (tissue enhanced, 175842613.2 Intensity)
- TIMM21: (tissue enriched, 38352903.0 Intensity)
- TIMM8A: (tissue enhanced, 67953469.8 Intensity)
- TIMM8B: (tissue enhanced, 38034710.7 Intensity)
- TIMM9: (tissue enhanced, 126367354.3 Intensity)
- TIMMDC1: (tissue enriched, 41814429.5 Intensity)
- TIMP3: (group enriched, 6035204.1 Intensity)
- TLN2: (group enriched, 135036637.4 Intensity)
- TLX2: (tissue enriched, 4122599.5 Intensity)
- TMEM143: (tissue enriched, 23967254.5 Intensity)
- TMEM182: (group enriched, 812137.9 Intensity)
- TMEM186: (group enriched, 147340.9 Intensity)
- TMEM38B: (tissue enhanced, 2279234.7 Intensity)
- TMEM65: (group enriched, 11511724.6 Intensity)
- TMLHE: (tissue enhanced, 21478963.0 Intensity)
- TMOD1: (tissue enriched, 177507805.3 Intensity)
- TNIK (TRAF2 and NCK interacting kinase): (group enriched, 754808.9 Intensity)
- TNNC1: (group enriched, 9995815070.0 Intensity)
- TNNI3: (tissue enriched, 1156212416.4 Intensity)
- TNNI3K: (tissue enriched, 544572.5 Intensity)
- TNNT2: (tissue enriched, 2960437189.1 Intensity)
- TNPO3: (tissue enriched, 21382543.7 Intensity)
- TNRC6B: (tissue enriched, 6958453.9 Intensity)
- TOMM6: (tissue enhanced, 32781777.6 Intensity)
- TPM1: (tissue enhanced, 8323925589.8 Intensity)
- TRAFD1: (group enriched, 1859006.0 Intensity)
- TRAPPC2L: (tissue enhanced, 12746527.2 Intensity)
- TRDN (triadin): (group enriched, 51889733.7 Intensity)
- TRIAP1: (tissue enhanced, 4067422.5 Intensity)
- TRIM54: (group enriched, 18853599.7 Intensity)
- TRIM55: (group enriched, 894430.6 Intensity)
- TRIM63: (tissue enriched, 20199.1 Intensity)
- TRMT1: (tissue enhanced, 7692261.5 Intensity)
- TROAP: (group enriched, 13924594.2 Intensity)
- TTN: (group enriched, 916699423.8 Intensity)
- TUBA4B: (group enriched, 49795254.4 Intensity)
- TUBA8: (tissue enhanced, 31257215.3 Intensity)
- UBR3: (tissue enhanced, 3817538.2 Intensity)
- UCMA: (group enriched, 14767280.1 Intensity)
- UNC45B: (tissue enriched, 48218098.8 Intensity)
- UPRT: (tissue enriched, 10374631.1 Intensity)
- UQCC2: (tissue enhanced, 12239181.8 Intensity)
- UQCC4: (tissue enriched, 1460543.5 Intensity)
- UQCC6: (group enriched, 1542600.7 Intensity)
- UQCR10: (group enriched, 5526480.8 Intensity)
- UQCR11 (ubiquinol-cytochrome c reductase, complex III subunit XI): (tissue enriched, 91685.0 Intensity)
- UQCRB: (group enriched, 833846810.3 Intensity)
- UQCRC1: (group enriched, 1665184379.2 Intensity)
- UQCRC2: (tissue enhanced, 1324399882.8 Intensity)
- UQCRFS1: (group enriched, 596863347.1 Intensity)
- UQCRH: (tissue enriched, 348954.1 Intensity)
- UQCRQ: (tissue enhanced, 68184126.6 Intensity)
- UTS2: (tissue enriched, 25894690.7 Intensity)
- VDAC1: (tissue enhanced, 649773734.9 Intensity)
- VDAC2: (tissue enhanced, 638109475.8 Intensity)
- VLDLR: (group enriched, 4270688.2 Intensity)
- VSIR: (group enriched, 10036489.7 Intensity)
- WDFY1: (tissue enhanced, 55388179.9 Intensity)
- WDSUB1: (group enriched, 344112.2 Intensity)
- WIPI1: (group enriched, 2503121.8 Intensity)
- WNT9A: (group enriched, 6126571.0 Intensity)
- WTAP: (group enriched, 1789676.5 Intensity)
- XIRP1: (group enriched, 191503217.1 Intensity)
- XIRP2: (group enriched, 6297439.1 Intensity)
- YAF2: (group enriched, 165390.6 Intensity)
- YIPF6: (group enriched, 542478.3 Intensity)
- ZBED5: (tissue enriched, 14341.0 Intensity)
- ZBTB18: (tissue enriched, 583066.0 Intensity)
- ZC3HC1: (tissue enriched, 6510087.0 Intensity)
- ZFAND6: (group enriched, 6149413.0 Intensity)
- ZNF469: (tissue enriched, 851651.3 Intensity)
- ZNF593: (group enriched, 1161719.7 Intensity)
